Gene set: contact dermatitis
Species: Homo sapiens
Database: Harmonizome dataset DISEASES Text-mining Gene-Disease Association Evidence Scores
Set type: disease
Association: gene-disease associations from automated text-mining of biomedical literature
Measurement: association by text-mining

Genes (298):
FLG, CD4, CCL27, MS4A2, ICAM1, CCL17, CCR10, IL1A, TAC1, IL4, SARS1, TARS1, LCE2B, ECPAS, FBXO17, IVL, CXCR3, LCE5A, NPS, IL31, HECA, IL1B, CD80, CD86, SELE,
LCE3A, PDCL2, LORICRIN, CXCL10, CSF2, TNF, NELFCD, KRT16, NAT1, MMD, CXCL9, ARL5A, HDC, CCL2, VNN3P, IL10, VCAM1, COBL, PGLYRP4, LIM2, RORC, FOXP3, TRAC, CD69, CCL5,
CCL22, CCR6, MRGPRD, PDCL, FLG2, CASP14, JAM2, FUT7, ALB, IL2, C5AR1, ITSN2, AADACL3, CCR7, CD276, PIGC, HRNR, PGLYRP2, TRIM16, PGLYRP3, IGF2-AS, ACAP3, KEAP1, IL5, ITGAL,
CALCA, SOCS1, RPS6KA5, NELL2, FGF7, IFNK, SELENOI, STAT1, CD83, OR5K2, PCLAF, S100A9, CD79A, CCR5, PPARA, C3AR1, CD58, PDE4A, CXCL8, PLA2G5, SKIL, CISH, CXCL11, ITGA4, PRF1,
MIXL1, DSG1, ORM2, SPRR1B, CCL3, LCE3C, IL6, PPARG, DEGS1, SMOX, LCE3B, CD1D, GZMB, F2RL1, MPO, TACR1, ADCYAP1, KRT17, DCT, NRL, TRPA1, CD1E, IL16, LTB4R, CD160,
CD40, CD68, RNASE3, NCAM1, CXCL1, SELPLG, HRH1, NAA50, GSTM2, SELL, PAOX, C5AR2, NCR1, C4A, KLK7, TLR4, ETS2, CD70, FBXO2, TGM5, CCL8, MVD, KRT1, MME, FBLN2,
PGLYRP1, POMC, TSLP, AHR, CYTL1, CD44, DNAH8, TGM3, NLRP3, PORCN, SELP, MACF1, TARBP2, PPBP, CD28, TUBGCP4, PLA2G2D, F2, PRSS21, TLR2, SCARB2, PDE7A, ORM1, NGF, CARD17P,
HRH4, TBX21, ACD, CD36, AATF, VIP, CYP1A1, TNFRSF1B, EOMES, IVD, CCL13, CTLA4, KNG1, MMP2, TLK2, PTGS1, IL4R, TRPV1, TYR, CYP1B1, MMP9, ESPN, IL17C, TOP3A, BCAM,
FN1, IFNG, DSG3, LSR, CCL21, TGM1, MIR27B, SCARB1, PTPRC, PEG3, MIF, NDUFA5, CCR8, PLA2G1B, ABHD14A, OSMR, CRHR1, PYCARD, MKI67, CNR1, GSTA3, GSTA2, GSTA4, BTLA, CD200R1,
TNC, PIP, CUTA, GSTA1, IL18, PAF1, IL2RA, FBLN1, LDHC, AGPS, OTC, IL31RA, TRIM21, KNTC1, LSS, LDHA, TMSB4X, GOT2, SMPD1, C3, CP, MMP8, KLK5, GBA1, ATP12A,
ATP4A, OR10A4, KLHL27, MADCAM1, DAND5, ALK, DEFB4A, CARS1, KLK6, PTGS2, AQP3, C1R, SOD2, IL22, PRDX4, GADD45G, PLCH2, SPTB, DYNC1I2, CARD9, CCR1, MIR22, GCLM, GNG8, TACR2,
GOT1, PPARD, DAXX, ELOVL6, CLOCK, IRF1, ALPG, ALPP, ALPL, CD3D, ALLC, SLC16A4, INTS11, ITGB2, C1S, P2RX7, IL18BP, TYROBP, MMUT, SPSB1, BGN, IL12B, CLEC4C
